Vital Capacity
Homo sapiens, Harmonizome dataset DisGeNET Gene-Phenotype Associations

The volume of air that is exhaled by a maximal expiration following a maximal inspiration. (Experimental Factor Ontology, EFO_0004312)

Link: https://www.disgenet.org/browser/0/1/0/C0042834
Set type: phenotype
Association: gene-phenotype associations curated from genetic association studies
Measurement: genetic association by data aggregation from genome-wide association and other genetic association studies

Genes (378):
ABLIM3, ABO, ACADS, ACTG1, ADAMTS1, ADAMTS10, ADAMTS15, ADAMTS6, ADAMTSL1, ADAMTSL3, ADGRG6, AFAP1L1, AFF1, AFF3, AGAP1, AGAP3, AGER, AGMO, AHR, ANAPC4, ANKFN1, ANTXR1, AOC1, AP3B1, APOH,
ARID5B, ARL15, ASIC4, ASPSCR1, ASTN2, ATAD2B, ATAD5, ATP9A, ATXN3, AUTS2, BCL2L1, BMF, BMP6, BMPER, BOK, BOP1, BRAF, BRD4, C3orf49, C8orf34, CAB39L, CABLES1, CACNA1S, CACNA2D2, CACNA2D3,
CAMK2B, CAMK2G, CAND2, CAPZB, CARD9, CASZ1, CCAR2, CCDC171, CCDC69, CCDC91, CCNYL1, CDADC1, CDC123, CDK5RAP3, CENPP, CEP120, CEP83, CFH, CHD7, CHP1, CIB4, CLDN7, CLIC6, CLK3, CMSS1,
COL21A1, COL6A3, COL8A1, CPE, CRADD, CREB5, CRIM1, CTNNA2, CUL3, CYP19A1, CYP26B1, CYTL1, DAGLA, DCC, DDX5, DHDDS, DIAPH3, DIP2B, DISP2, DKK3, DLG1, DNLZ, DOK7, DOT1L, DPP10,
DSP, DYNC1I1, EBF1, EDAR, EFEMP1, EHBP1, EIF2AK3, EIF4E2, EML3, ENPP2, ENSA, EPHB1, ERC1, ERC2, ERRFI1, ETS1, EYA2, EYA4, FAM13A, FBN3, FBXL20, FEZ1, FGF10, FILIP1, FILIP1L,
FKBP4, FKBP5, FLRT2, FN1, FOXN2, FOXO3, FOXP1, FSIP1, GAB1, GATA5, GDF5, GLIS3, GM2A, GMDS, GNG12, GPR78, GRK5, GSTCD, GUSB, HDAC9, HHIP, HIBADH, HIC1, HKDC1, HLX,
HMCN1, HOMER2, HOXA10, HOXA3, HOXA5, HOXC6, HTRA1, HYKK, IFT38, IGF1, IGF2BP2, IGF2BP3, IL11, IL1R1, INTS12, ITGB8, ITPR1, IVD, JAZF1, JMJD1C, JMY, JPH2, KANSL1, KCNH3, KCNJ6,
KCNS3, KDR, KIAA2012, KMT5A, KY, LCORL, LEPR, LGR4, LHX3, LIN28A, LIN28B, LLGL2, LNX1, LOXL1, LPAR5, LRBA, LRMDA, LRP2, LTBP1, LTBP2, LTBP4, MAD1L1, MAPKBP1, MAPT, MBNL1,
MCL1, MDM4, MECOM, MEIS2, METRNL, MFAP2, MFSD6, MICAL3, MIGA1, MLLT10, MOV10, MRAS, MRC2, MSANTD3-TMEFF1, MSRB3, MTCL1, MTTP, MYH2, MYO1C, MYPN, NADK, NCOR1, NCOR2, NDST1, NOP14,
NPNT, NR5A2, NRG1, NUDT6, ODAD2, OMD, OPRL1, OSBPL6, PARD3, PARP9, PATJ, PC, PCDHA1, PCDHA10, PCDHA11, PCDHA12, PCDHA13, PCDHA2, PCDHA3, PCDHA4, PCDHA5, PCDHA6, PCDHA7, PCDHA8, PCDHA9,
PCDHAC1, PCLO, PHACTR2, PHF23, PIEZO1, PIGL, PIK3C2B, PIN1, PIWIL2, PKD1L3, PLAG1, PLCB1, POLR2B, POU6F2, PPP6R2, PRDM11, PRKG1, PROSER2, PTCH1, QSOX2, RAD18, RALGPS2, RANBP3, RARG, RBM20,
RBMS1, RHBDD1, RIPOR1, ROM1, RPL37A, RPRD2, RREB1, RSRC1, RUNX2, RYR2, SAMD4A, SCMH1, SEMA3D, SENP1, SEPTIN9, SH3TC2, SHROOM3, SHTN1, SKAP2, SKI, SLBP, SLC14A2, SLC25A21, SLC25A31, SLC2A12,
SLC2A4RG, SLC2A9, SLC39A8, SLC8A1, SLMAP, SLX4IP, SMAD3, SMAD6, SMARCD2, SMG6, SNAPC4, SOS2, SOX6, SPRED2, STAU1, STN1, STX1B, SUCLG2, SUGCT, SUPT3H, SYCP1, SYNE1, SYT14, TBCA, TCF20,
TEAD1, TENM2, TENT4B, TGFB2, THBS1, THBS2, THOC1, TIAM2, TMEFF1, TMEM114, TNFAIP8, TNS1, TOM1L2, TRIM46, TRIM66, TRIM71, TRIP11, TRIP12, TSEN54, TSPAN9, TTN, TULP4, TWIST1, UBXN7, UNC5B,
USP34, UTRN, VRTN, VWA5B1, WARS2, WDR18, WDR26, WDR27, WDR41, WNT3, WNT7A, WSCD2, WWOX, WWP2, XKR9, ZBTB16, ZBTB38, ZBTB4, ZFHX3, ZFP82, ZFTRAF1, ZMIZ1, ZNF263, ZNF337, ZNF438,
ZNF565, ZNF853, ZSCAN31
